tRNA methylation (GO:0030488)
Caenorhabditis elegans, WormEnrichr library Coexpression Predicted GO Biological Process 2018

Set type: genes predicted for the term from their co-expression with genes already linked to it

Genes (198):
aap-1, abi-1, acl-11, acl-6, algn-8, ani-2, apc-1, apc-10, atl-1, atx-3, C11D2.4, C17G10.1, C47E12.2, cas-2, catp-6, cdk-11.1, cec-10, cep-1, chin-1, cin-4, cku-70, clk-2, cogc-3, coh-3, coh-4,
cpb-3, cua-1, cyp-31A3, czw-1, ddb-1, dis-3, dkc-1, dna-2, dog-1, drh-3, drp-1, ego-1, eif-2A, elpc-1, eri-1, erl-1, exo-1, exo-3, exos-3, exos-4.2, exos-9, F10B5.2, F25G6.9, F26F2.7, F44E7.4,
F52C12.2, F52C6.3, F56D2.2, fan-1, fbf-1, fbf-2, fcd-2, fdps-1, fzo-1, gex-3, gla-3, glh-2, glp-1, gly-14, got-2.1, gphr-1, gro-1, gtf-2H3, him-1, him-17, him-3, hira-1, hop-1, hpr-17, hrde-1,
htp-3, idi-1, ima-1, ima-2, ints-2, inx-14, K02F3.12, K05C4.5, K10C3.5, K12D12.5, klp-19, madf-8, mans-4, mars-1, mdt-17, meg-4, met-2, metl-1, mlst-8, mog-7, mre-11, msh-2, msh-5, msh-6, mtcu-1,
mtg-1, mtrf-1L, mut-14, mut-7, nfx-1, nish-1, nol-10, nol-9, nos-1, npp-10, npp-14, npp-15, npp-6, npp-9, nprl-3, nrde-1, nse-4, nsun-5, nud-1, nxf-2, ocrl-1, orc-1, parg-1, parn-1, pash-1,
pgap-1, pgs-1, phka-1, pms-2, pold-1, pole-1, polk-1, polq-1, prde-1, prg-1, prmt-5, prp-18, ptr-2, puf-12, puf-5, puf-8, R05D3.12, rad-50, rbd-1, rcor-1, rde-1, rde-3, rod-1, rpn-5, rrf-3,
rsa-2, rtel-1, sart-3, sdha-2, sep-1, shq-1, skpt-1, smc-4, smg-3, smgl-2, smrc-1, snpc-1.2, spd-5, such-1, sun-1, swah-1, syx-18, T12C9.7, taf-9, tbcd-1, tbck-1, tim-1, toe-1, tpp-2, tsen-54,
uba-1, ufd-3, usip-1, usp-46, vars-1, vha-7, vps-16, vps-18, vps-51, wago-4, wrn-1, xpa-1, xpf-1, Y41C4A.9, Y45F10D.7, Y48B6A.13, Y53C12B.1, zif-1, zipt-7.1, ZK973.1, ztf-8, zwl-1, zyg-9
